Organism: Homo sapiens
Source: miEAA, NPInter mature

microRNAs (19):
hsa-miR-1180-3p hsa-miR-1322 hsa-miR-149-3p hsa-miR-183-3p hsa-miR-186-3p hsa-miR-1972 hsa-miR-205-5p hsa-miR-25-3p hsa-miR-328-3p hsa-miR-345-5p hsa-miR-377-3p hsa-miR-548c-3p hsa-miR-551b-3p hsa-miR-556-3p hsa-miR-589-3p hsa-miR-596 hsa-miR-615-3p hsa-miR-628-3p hsa-miR-643

microRNA set: EZR
